malignant fibrous histiocytoma
Homo sapiens, Alliance of Genome Resources disease annotations

The most commonly diagnosed soft tissue sarcoma. It is a neoplasm with a fibrohistiocytic appearance found chiefly in later adult life, with peak incidence in the 7th decade.

Identifier: DOID:1907
Synonyms: Fibroxanthosarcoma; malignant fibrohistiocytic tumor; malignant fibrohistiocytic tumors; malignant fibrous histiocytomas; malignant fibroxanthoma; MFH
Parent terms: is a sarcoma; is a histiocytoma; is a undifferentiated sarcoma
Evidence codes: IAGP association of genotype and phenotype; IDA direct assay

Associated genes (2):
- CREB1 (cAMP responsive element binding protein 1): implicated, IAGP
- PPARGC1A (PPARG coactivator 1 alpha): implicated, IDA PMID:23166610
